# Duane retraction syndrome

Organism: Danio rerio
Source: Alliance of Genome Resources disease annotations
Evidence codes: IEA electronic annotation; TAS traceable author statement

A strabismus characterized by a failure of cranial nerve VI (the abducens nerve) to develop normally, resulting in restriction or absence of abduction, adduction, or both, and narrowing of the palpebral fissure and retraction of the globe on attempted adduction.

Associated genes (3):
- chn1 (chimerin 1): implicated, TAS PMID:37853116 | implicated via orthology, IEA based on Chn1 (Mmu)
- mafba (MAF bZIP transcription factor Ba): implicated via orthology, IEA based on Mafb (Mmu)
- sall4 (spalt-like transcription factor 4): implicated via orthology, IEA based on SALL4 (Hsa)

Further genes annotated to more specific terms (3):
- foxl2a (forkhead box L2a)
- foxl2b (forkhead box L2b)
- mafbb (v-maf avian musculoaponeurotic fibrosarcoma oncogene homolog Bb)

Identifier: DOID:12557
Synonyms: acrorenoocular syndrome; acrorenoocular syndromes; co-contractive retraction syndrome; co-contractive retraction syndromes; DRS; Duane's syndrome
Parent terms: is a syndrome; is a strabismus; is a Hereditary Eye Diseases
Child terms with annotated genes: Duane retraction syndrome 2 (1); Duane retraction syndrome 3 (2); blepharophimosis, ptosis, and epicanthus inversus syndrome (2)
